Organism: Rattus norvegicus
Source: miEAA, miRWalk GO mature

microRNAs (2):
rno-miR-23b-3p rno-miR-494-3p

microRNA set: GO0060290 transdifferentiation
